GO term: DNA replication, removal of RNA primer
Species: Canis lupus familiaris
Database: Gene Ontology annotations
Description: Removal of the Okazaki RNA primer from the lagging strand of replicating DNA, by a combination of the actions of DNA polymerase, DNA helicase and an endonuclease.
Identifier: GO:0043137
Synonyms: Okazaki initiator RNA removal
Parent terms: is a RNA catabolic process; part of DNA replication
Aspect: biological process
Evidence codes: IBA biological aspect of ancestor; IEA electronic annotation

Genes annotated directly (4):
- RNASEH1 (ribonuclease H1): involved in, IBA; IEA
- FEN1 (flap structure-specific endonuclease 1): involved in, IEA
- RNASEH2A (ribonuclease H2 subunit A): involved in, IEA
- DNA2 (DNA replication helicase/nuclease 2): involved in, IEA
